autosomal recessive cerebral arteriopathy with subcortical infarcts and leukoencephalopathy 1
Homo sapiens, Alliance of Genome Resources disease annotations

A CADASIL characterized by the onset of neurologic symptoms in infancy or early childhood that has material basis in homozygous or compound heterozygous mutations in the NOTCH3 gene on chromosome 19p13.

Identifier: DOID:0061227
Synonyms: CARASIL1
Parent terms: is a autosomal recessive disease; is a CADASIL; is a cerebral infarction; is a Leukoencephalopathies
Evidence codes: IAGP association of genotype and phenotype

Associated genes (1):
- NOTCH3 (notch receptor 3): implicated, IAGP
